# positive regulation of gliogenesis (GO:0014015)

Organism: Homo sapiens
Source: miEAA, GO Annotations indirect mature

microRNAs (1):
- hsa-miR-615-3p
